GO term: amino acid transmembrane transport
Species: Escherichia coli K-12
Database: Gene Ontology annotations
Description: The process in which an amino acid is transported across a membrane.
Identifier: GO:0003333
Synonyms: amino acid membrane transport
Parent terms: is a amino acid transport; is a transmembrane transport
Child terms with annotated genes: aspartate transmembrane transport (7); amino acid export across plasma membrane (7); proline transmembrane transport (2); D-alanine transmembrane transport (3); D-serine transmembrane transport (2); D-methionine transmembrane transport (4); amino acid import across plasma membrane (29); L-alpha-amino acid transmembrane transport (49); isoleucine transmembrane transport (5); basic amino acid transmembrane transport (6)
Aspect: biological process
Evidence codes: IBA biological aspect of ancestor; IDA direct assay; IEA electronic annotation

Genes annotated directly (3):
- tyrP (tyrosine:H(+) symporter): involved in, IEA; IBA
- tnaB (tryptophan:H(+) symporter TnaB): acts upstream of or within, IDA PMID:7052072 | involved in, IEA; IBA
- mtr (tryptophan:H(+) symporter Mtr): involved in, IEA; IBA

Genes annotated directly: involved in, IEA (22):
- adiC (arginine:agmatine antiporter)
- artP (L-arginine ABC transporter ATP binding subunit)
- cyuP (L-cysteine importer)
- glnQ (L-glutamine ABC transporter ATP binding subunit)
- gltL (glutamate/aspartate ABC transporter ATP binding subunit)
- gltP (glutamate/aspartate : H(+) symporter GltP)
- hisP (lysine/arginine/ornithine ABC transporter/histidine ABC transporter, ATP binding subunit)
- livF (branched chain amino acid/phenylalanine ABC transporter ATP binding subunit LivF)
- rhtC (L-threonine exporter)
- sdaC (L-serine:H(+) symporter)
- sstT (serine/threonine:Na(+) symporter)
- tcyN (cystine ABC transporter ATP binding subunit)
- tdcC (threonine/serine:H(+) symporter TdcC)
- yaaJ (putative transporter YaaJ)
- yahN (putative amino acid exporter YahN)
- ydgI (putative arginine:ornithine antiporter)
- yhdX (putative ABC transporter membrane subunit YhdX)
- yhdY (putative ABC transporter membrane subunit YhdY)
- yhdZ (putative ABC transporter ATP-binding subunit YhdZ)
- yhjV (putative transporter YhjV)
- yjeM (putative transporter YjeM)
- yqeG (putative transporter YqeG)

Genes annotated directly: involved in, IBA (4):
- mmuP (S-methyl-L-methionine transporter)
- frlA (fructoselysine/psicoselysine transporter)
- proY (putative transporter ProY)
- lysP (lysine:H(+) symporter)

Further genes annotated to more specific terms (51):
- alaE (L-alanine exporter)
- argO (L-arginine exporter)
- argT (lysine/arginine/ornithine ABC transporter periplasmic binding protein)
- artI (putative ABC transporter periplasmic binding protein ArtI)
- artJ (L-arginine ABC transporter periplasmic binding protein)
- artM (L-arginine ABC transporter membrane subunit ArtM)
- artQ (L-arginine ABC transporter membrane subunit ArtQ)
- bcr (multidrug efflux pump Bcr)
- brnQ (branched chain amino acid transporter BrnQ)
- cadB (lysine:cadaverine antiporter)
- cycA (D-serine/alanine/glycine:H(+)symporter)
- cydC (heme ABC transporter subunit CydC)
- cydD (heme ABC transporter subunit CydD)
- dauA (aerobic C4-dicarboxylate transporter DauA)
- dctA (C4 dicarboxylate/orotate:H(+) symporter)
- dcuA (C4-dicarboxylate transporter DcuA)
- dsdX (D-serine transporter)
- eamA (cysteine/O-acetylserine exporter EamA)
- eamB (cysteine/O-acetylserine exporter EamB)
- glnH (L-glutamine ABC transporter periplasmic binding protein)
- glnP (L-glutamine ABC transporter membrane subunit)
- gltI (glutamate/aspartate ABC transporter periplasmic binding protein)
- gltJ (glutamate/aspartate ABC transporter membrane subunit GltJ)
- gltK (glutamate/aspartate ABC transporter membrane subunit GltK)
- gltS (glutamate:sodium symporter)
- hisJ (histidine ABC transporter periplasmic binding protein)
- hisM (lysine/arginine/ornithine ABC transporter/histidine ABC transporter, membrane subunit HisM)
- hisQ (lysine/arginine/ornithine ABC transporter/histidine ABC transporter, membrane subunit HisQ)
- leuE (leucine exporter)
- livG (branched chain amino acid/phenylalanine ABC transporter ATP binding subunit LivG)
- livH (branched chain amino acid/phenylalanine ABC transporter membrane subunit LivH)
- livM (branched chain amino acid/phenylalanine ABC transporter membrane subunit LivM)
- lysO (L-lysine/thialysine exporter)
- metI (L-methionine/D-methionine ABC transporter membrane subunit)
- metN (L-methionine/D-methionine ABC transporter ATP binding subunit)
- metQ (L-methionine/D-methionine ABC transporter membrane anchored binding protein)
- nlpA (lipoprotein-28)
- potE (putrescine transporter PotE)
- proP (osmolyte:H(+) symporter ProP)
- proV (glycine betaine ABC transporter ATP binding subunit ProV)
- proW (glycine betaine ABC transporter membrane subunit ProW)
- proX (glycine betaine ABC transporter periplasmic binding protein ProX)
- putP (proline:Na(+) symporter)
- rhtA (L-threonine/L-homoserine exporter)
- rhtB (L-homoserine/L-homoserine lactone/L-threonine exporter)
- tcyJ (cystine ABC transporter periplasmic binding protein)
- tcyL (cystine ABC transporter membrane subunit)
- yddG (amino acid exporter YddG)
- ygaH (L-valine exporter, YgaH component)
- ygaZ (L-valine exporter, YgaZ component)
- yjeH (L-methionine/branched chain amino acid exporter)
